Gene set: PMC9710780-pone.0278155.s001.xlsx-Down-reg DEG-L5
Species: Homo sapiens
Database: Enrichr library Rummagene signatures
Study: PMC9710780
Set type: gene sets mined from supplementary tables of open-access papers
Resource: https://rummagene.com/

Labelled down (352):
RAD54L2 FBXO16 GPI MARCHF11 OSGEP CMC1 TET2 ADRA1B MAPK11 DLG5 TRAK1 CDH11 EPN2 LRFN2 DNMT3A MGLL PDE8A ABLIM2 SLC35D4 MRRF RNF112 KLF7 SLC35F3 CACNG3 TMEM8B
TMEM163 MAP3K13 MYO5C RNF111 GAP43 PATJ ADCY6 DLEU7 MACROH2A1 CSAD ZYX ADTRP ZER1 TRMT9B BAALC SRRM4 ELOVL6 TMEM266 TECPR1 THRAP3 MARK1 IQCK PDE4B RAB5A PCNX4
RAB26 NAB1 CMSS1 EFCAB6 INVS MYO1D RALGPS1 BICRAL CYRIB ZNF644 LARGE1 RBM20 STX2 IQSEC1 GNB5 HDAC4 RALA LRP8 DRC4 RAB40C RPS6KL1 CRYL1 EMC3 SGCD ANKMY1
QTRT1 PCNX2 CEP164 RGS7BP IFT88 ITFG1 MED23 RHOT2 TRIM9 GNPTAB GREB1 ZNF25 LAS1L CORO6 MED14 SV2B SUMF1 ZSCAN5A GRM4 ARHGAP20 KCNIP3 SYCE1 SYNJ2 TMCC1 CIRBP
VASH1 SDK2 ZNF236 NRCAM ACAP3 PANK3 SETBP1 KLHL5 BICDL1 RAP1GAP2 NRXN3 SREBF2 PCSK2 DGKZ RANBP10 GPATCH2 SPATA2L ARIH2 NRBP2 RBM25 MSH3 ZNF609 VOPP1 ETFA ATP8B2
QTMAN RBFOX2 PDE7A BCL11A PTPRJ LIPA GGT7 ETFDH MARK2 FUS SLC30A9 TECPR2 TVP23A COL16A1 GAS7 ZEB1 TMEM132D MPPED1 KCNMB4 NCALD NREP SLC4A8 RIC8B GRIK3 FOXN3
TMEM259 SRGAP2 GALNT17 RIMKLB GALNT7 SCFD2 E2F3 SFPQ ZHX3 KIF9 GALNT11 GALNTL6 PHYKPL DCAKD TMEM132B KCNH1 COL24A1 KCNH3 TSC2 IFT43 CFAP221 POU2F1 WNK2 TMEM178B GLCE
BCL11B CMC2 ARRDC1 VCL PPP2R2B NEK10 BCAR3 NIPSNAP2 PPARGC1B REX1BD NAA11 KALRN TASP1 DPYSL5 LNPK CERS4 ADCY2 NIPA1 NLGN4Y WWC1 PTPN5 ZSCAN5B SPPL2B KCNB1 PLCL2
TMEM175 SOBP FBXO36 MZF1 ICA1 DENND3 NUMB GPLD1 TTC7A SYNPO2 AGRN ARID1A FARSB ANAPC7 POMT1 CSRNP2 ZRANB3 BRINP1 LYPLAL1 TYRO3 SLC8A3 PITPNM2 FAXC CACNB4 MAPK8
NTRK3 MACF1 CAMK1 PAK1 CLK4 CA11 DHRS7B THSD7B SLC7A6 SCPEP1 RAB15 DLGAP3 MICAL3 KIAA0319L ARPC2 VWA5B2 NUBPL SLC1A1 CRLS1 CA10 FAM184A TANGO6 PLEKHM1 CHRD VPS39
PDE10A CARNMT1 PPP6R2 TAMM41 ARHGAP22 PAN3 XKR4 ZFYVE21 DLGAP4 KIAA1671 CDR2 NOL9 NPHP4 IQSEC2 MTHFD1L TSPOAP1 PFKFB3 NCAM1 TAMALIN NRG2 PI4KA CHSY3 REEP1 SATB2 CREB5
ADGRB1 TCAIM SLC44A2 SHANK2 POP1 ECHDC2 KMT5B FBXW4 SLC22A23 ANKS3 CHKA KIF5C GTF2H1 GPCPD1 RNF34 KCNQ3 ORC3 ELAPOR1 SGSM2 UNC13C CAMK1D ZSCAN5C TRAPPC13 CPLX1 NALCN
ATR TXNL4A PID1 IQSEC3 DNAAF9 BICD1 DDX50 CCS FKTN ARSG ZSCAN5DP OSBP2 ATP2B2 NUP93 CACNG8 MLIP PAK3 CCPG1 ADAM11 ST3GAL2 NLGN4X SLC1A2 NEURL1 TBL1XR1 RUBCN
PKNOX2 GMDS BSN GABBR2 KLHL42 ERICH1 AGAP2 NSMCE2 ACER3 EXOC6 TPCN1 MROH1 XYLB PDE3B GART RASA2 SLC25A29 LDAH SH2B1 GPR158 ZBTB46 MICAL2 MTMR1 EVL SPRED2
AGBL4 MTMR7
